Gene list: nr2e3
Species: Homo sapiens
Database: Harmonizome dataset GeneRIF Biological Term Annotations
Description: nuclear receptor subfamily 2, group E, member 3. This protein is part of a large family of nuclear receptor transcription factors involved in signaling pathways. Nuclear receptors have been shown to regulate pathways involved in embryonic development, as well as in maintenance of proper cell function in adults. Members of this family are characterized by discrete domains that function in DNA and ligand binding. This gene encodes a retinal nuclear receptor that is a ligand-dependent transcription factor. Defects in this gene are a cause of enhanced S cone syndrome. Alternatively spliced transcript variants encoding different isoforms have been identified. [provided by RefSeq, Jul 2008] (NCBI Entrez Gene Database, 10002)
Set type: biological term
Association: gene-biological term associations from literature-supported statements describing functions of genes
Measurement: association by literature curation

Genes (5):
- NRL (neural retina leucine zipper)
- CRX (cone-rod homeobox)
- SAMD11 (sterile alpha motif domain containing 11)
- ESR1 (estrogen receptor 1)
- NR2E3 (nuclear receptor subfamily 2 group E member 3)
